# short

Organism: Homo sapiens
Source: Harmonizome dataset GeneRIF Biological Term Annotations
Set type: biological term
Association: gene-biological term associations from literature-supported statements describing functions of genes
Measurement: association by literature curation

Genes (593):
DHRS7C, CENPH, TACC1, PRC1, PIK3CB, NFKBIA, HLA-DRB1, VANGL1, ADRB2, HRAS, COL27A1, APP, ORAI1, IAPP, PTPN11, LHX4, SCNN1G, ADAMTS10, B4GALT1, PCNA, TRPM8, TAS2R1, SP1, FHOD1, PROX1,
TLR4, MIR1915, TSLP, BMI1, MTA1, MKI67, CD40, JARID2, SLC39A4, BHLHE40, GSC, INS, STAT1, SNCA, ALK, PTX3, PRLR, SEC22A, SLC2A1, DNA2, TRAF4, PQBP1, POLB, GJC1, SLC6A3,
CLDN5, PRMT5, IGF2, DNTT, NRP1, MED30, GSK3B, AHR, DIO2, TRPV6, SMAD3, RAPGEF3, MAF, TRPM2, PARP10, AR, DDIT3, TNF, PHOX2B, KCTD11, CPAP, LGALS3, CELF1, IGF1, CUL7,
ESR1, PCSK5, HTRA3, FFAR2, CDH1, STIP1, VHL, IRF5, CXCR4, SP7, ANGPTL4, PTHLH, PIP5K1C, EPO, H2AZ1, PLCB1, ENAH, CRH, GCG, HTT, SHOX2, BAX, BCHE, CDH17, CFLAR,
CDKN2A, MET, SLC23A1, SCOC, IL1B, TFAP2B, C3, PTPN6, DRD4, PBRM1, FOXA1, CXCL12, NDP, CDK5, ADIPOQ, ERCC5, LY96, FFAR3, LEP, KCNA3, SMC2, CTCFL, PIN1, TNFSF10, KLF2,
MCM9, EWSR1, MPZ, CCNK, RBPJL, ACTN3, PHETA2, HNRNPD, DISC1, DMC1, AKT1, TNFRSF10A, ALS2, PRNP, HMGA2, TFF3, OMA1, FURIN, MIR122, CEP120, APC, HPRT1, LILRB1, MUC1, MMP9,
RARRES1, SHOX, EGR1, BHLHE41, BCL2L1, GHRLOS, IKZF1, SPICE1, CASKIN1, HSD11B2, CD34, CD44, BMP4, DHX32, COL1A1, SLA2, YY1, MDS2, RECQL, TCF7L2, AGRN, DNAJB6, NDEL1, SOCS2, CNBP,
KRT19, CDK9, GTF2IRD2, PRKRA, TRPC7, CD247, USH2A, TGFB1, STIM1, EGFR, E2F4, DICER1, AGT, TINF2, MIR320A, BPIFA1, IL6, SOCS3, MACROH2A1, MRTFA, UHRF1, ATF2, DNMT3A, F13A1, ELANE,
EVC2, TLN2, ACE, HMBS, FMR1, HOXC10, HGF, SLC39A1, KRAS, ATM, C4B, BRCA2, GRIA1, LAMC1, IL18, GHRL, CASP10, AMBN, TOMM40, EZH2, ALOX5, CDC20, DIO1, VDAC1, HIF1A,
CHEK2, SH2D2A, ADAM12, KIF11, CASP8, CLEC4M, CSF3, HLA-G, EPAS1, PIK3CA, GRIA4, BAIAP2L1, CDH3, HBB, MIR93, PPARG, PINK1, RASSF1, FCRLA, SPTBN1, RIGI, CETP, CMA1, ESR2, DNAJC2,
PTH, GHR, RMRP, MAPK1, PABPN1, SLC9A3, COMT, TMEM8B, KCNJ2, TNFRSF4, G6PC1, VWF, MAOA, CD47, CYP17A1, ATF4, IL15RA, ECI1, TWIST1, MIR210, GRM3, EPS8, PROM1, ADARB1, IBTK,
BACE1, SRI, LTA, ADORA3, ATXN7L3, SERPINA7, PATZ1, GJB2, PADI4, OTX2, TNIP3, SLC39A8, BAIAP2, CYP19A1, IGF1R, BANK1, OGA, SCNN1B, CLDN3, SPAST, CABYR, NOS3, GJA1, AMELX, NEU4,
SLC15A1, RRP1B, KDM5C, ELAVL1, SLC6A4, CACNA1A, ACAN, ECHS1, FAS, CFH, TRPM3, MAPK3, MYC, JAK2, TNNI3, C2CD3, TXNIP, SHMT1, SLC39A2, C9orf72, TERT, CRP, TP53, GHSR, PRAME,
SQSTM1, MMP1, NPM1, CYP4F3, BAD, MCAM, VEGFA, ITGA2, INSIG1, KCNH2, KLC1, PDYN, MUC5AC, CKM, HLA-B, SMARCAD1, PLAUR, AVPR1A, PDZD4, SEC14L2, CEACAM1, FABP7, RTP1, TRPV4, BCL2,
TP73, BRCA1, EFEMP1, BACH2, WFS1, FOXA2, STK11, ETV6, CBX2, FLT4, NUDCD1, SEMA3A, SOD1, SLC9A2, ZFY, MIR21, NOTCH1, KNL1, CYP21A2, IFNG, NPR2, ACSL6, GPX4, NPHS2, TRAP1,
TPM1, FEN1, NOS1, POC1A, IFNA1, NID2, FLNA, MUC6, TNFSF4, FLT3, TNFRSF10B, LILRB3, FEZ1, EVC, CDKN1B, STAT6, ADORA2A, XYLT1, SEC61A1, PTGER4, F8, LEF1, EIF3I, RPA1, CLSPN,
ATP5F1B, PANK2, CDK5R1, MYLK, TGM2, KLK3, CHGA, ERBB2, TPH1, ARHGEF11, PAX6, COCH, GNB5, GFER, SPINK7, LEPR, GH1, CPS1, POLG, CREB1, H3-3A, TOP1, HMGB3, CCNB1, GPX3,
PTF1A, IER3, GMNN, CASP5, PTPRS, CFHR1, GNA12, MAPT, DNM1, RBPJ, AGO2, SHBG, SPINK5, TTR, IKZF3, HLA-E, IL15, EFEMP2, AKAP9, ABCD2, IGFALS, PCA3, COL18A1, AMELY, GABRB2,
CASK, NEK1, STAT3, FAM110C, LCN2, PROC, CACNA1C, APCS, PHETA1, PDE4B, E4F1, ATG3, PTBP1, CDC27, OXTR, NEFL, MAOB, BDH2, LACRT, POLG2, HMOX1, AQP8, MEFV, KLK5, AREG,
BMP2, PRL, FGF23, H4C14, CDT1, CR1, PTGER2, FBLN5, MIF, ESRRG, POLH, OCRL, JUN, PCSK9, DDR2, CLMP, PLK1, PCSK7, ABCC8, RAD51, TBX15, IKZF2, ZC3HAV1, OPN5, CHRNA3,
SCG2, HJV, PMAIP1, LTBP3, SF3B1, ZBTB38, IDE, ADAMTS17, RPGR, NFE2L2, PTTG1, CYP7A1, HCRT, STK39, HDAC1, CASP2, BST2, VIM, CD4, BRAF, MECP2, FERMT1, SCG3, SIPA1, BDNF,
PENK, TNIP2, CFTR, ALDH16A1, RPS19, SLC1A1, MARVELD2, CD36, FUT2, TNC, APOE, FBN1, SCN4A, DUX4L1, IGFBP3, CD55, AMH, CHGB, RET, NPPB, MT-ND3, PIK3R1, TERC, CR2, GCNT1,
TNFRSF1A, ENG, FOXM1, EGLN1, MIR1909, HMGCR, ERVW-1, NOD2, DRD2, ITSN1, HSD11B1, MLH1, PTPN1, RAF1, CHRM3, GNA13, MCM4, HSPA9, VDR, CPB2, BMP15, RBFOX1, KCNH1, MSLN, BMPR2,
CHRNA4, SLC10A2, XPO4, BRD4, CDK1, IL4, FBLN2, AIFM1, GLI2, MYH9, FGF2, LHX3, NBAS, AGTR1, SERPINA1, TARBP2, PHEX, TNIP1
